# intermediate spinal muscular atrophy

Organism: Xenopus tropicalis
Source: Alliance of Genome Resources disease annotations
Evidence codes: IEA electronic annotation

A childhood spinal muscular atrophy that is characterized by progressive muscular weakness and respiratory failure, develops in children between the ages of 6 and 12 months and drastically reduces length of life, and has material basis in mutations in the SMN1 or SMN2 genes that are required for the survival of motor neurons.

Associated genes (2):
- smn1 (survival of motor neuron 1): implicated via orthology, IEA based on SMN1 (Hsa), Smn (Dme)
- LOC100144954 (uncharacterized LOC100144954): implicated via orthology, IEA based on Smn (Dme)

Identifier: DOID:0050530
Synonyms: SMA2; SMA II; spinal muscular atrophy 2; spinal muscular atrophy, infantile chronic form; spinal muscular atrophy, intermediate type; spinal muscular atrophy, type 2
Parent terms: is a autosomal recessive disease; is a childhood spinal muscular atrophy
